Gene list: PMC5264244-ncomms14270-s2.xlsx-FDR0 05 UP-Table S4 Genes Upregulated By FDR 0 05 In Du145 Cells Over-Expressing miR-141 In RNA-Seq Analysis
Species: Homo sapiens
Database: Enrichr library Rummagene signatures
Study: PMC5264244
Set type: gene sets mined from supplementary tables of open-access papers
Resource: https://rummagene.com/

Labelled up (1263):
ADAR, HAT1, LIPG, TSLIG1, RAB11FIP1, VKORC1L1, MAPKAPK2, RPAP3, ITGA5, STX3, SMIM24, IRF6, ALPK1, PPP6R1, NFATC2, IDH1, MPZL2, B4GALT4, FKBP14, MTAP, VASH1, PTDSS1, ARHGAP18, CA12, WWP1,
SYT7, RTKN, MMS22L, NAA25, LSM11, CSNK2A3, OAS2, TRIQK, ADAM17, TMEM87B, PARP8, CPPED1, MLPH, ULK1, CAPN2, SNX29, DNAJB5, C1D, MPRIP, RLF, NEMF, SLC1A1, CSPG5, SESN3, LAP3,
ZDHHC13, QPCT, SIRPG, GALC, GK5, LPAR1, SLC35A1, MAPK13, ZBTB25, ERLIN1, RIC1, NSUN4, GFPT2, TOR1AIP1, MAP3K1, YWHAE, SLC31A1, ST14, APPL2, MAP2K1, HLCS, IL10RB, B4GALNT4, SLC36A1, ZNF208,
JAG2, CAPN7, TICAM1, LNPK, KISS1R, SLC6A16, CD9, SRSF6, BRPF3, SLCO1B1, WDR82, SRI, FURIN, DIPK1A, EFNA5, NCKIPSD, CEMIP, EIF2S1, BCAM, EXOSC8, RMI2, TRAF5, JMJD6, GPR137B, TTC39A,
SRP72, MNMIP1, PMM1, LBH, SLCO1B3, CD274, ARFGEF3, GEMIN7, ARHGDIB, MED21, SORT1, TCAF2C, FUT4, ESRP2, TBC1D9B, GCNT3, KCNH2, FKBP15, MAMLD1, PPP1CB, NSF, SNRPC, RAB3B, TBC1D9, HYAL3,
BAG3, SLC46A1, GRAMD2B, SACK1B, GLO1, SELENOI, KDSR, IGFBP3, MFAP3L, FOXD1, UBE2NL, PTEN, FZD3, TAF11, BMPR2, PSMD13, NPAS2, IGSF3, EEPD1, SPECC1L, LDAF1, HMBOX1, AKT3, TRPM2, HYCC2,
RAB6B, GRB7, LRIF1, HK2, PEX7, SLC25A53, ATP2A3, ZBTB7B, LOX, CACUL1, FAR1, XPNPEP3, ZBTB10, UBE2D1, DCLRE1A, ANGEL1, CAPZA1, AP1M2, ARNT, BSPRY, HILPDA, RHPN2P1, SBNO1, PTPN3, HNRNPR,
DICER1, VEGFA, SECTM1, RAB18, TRIM45, ISCU, FUCA1, WIPF3, LARGE2, WASF2, EPAS1, GAPVD1, KIF14, BCOR, MRPL50, TNC, GALNT6, AZIN1, DNAJC18, MAL2, PITPNA, PLXNA2, TJP1, CDC50B, AGPAT3,
GPR155, XPO6, TUBGCP3, EFNA3, SLC37A4, LTBP1, ZNF507, PUS3, SPAG1, TOR1B, TESMIN, ARHGEF9, EEIG1, DPH3P1, MMP1, LDAH, MFSD8, SPRY1, ZNF483, HAS3, HID1, ORAI3, SPDEF, KDM2A, RIMKLA,
RBM47, PCNP, NIBAN1, ILDR1, KRT15, GGACT, ZNF107, PRUNE2, RIN1, DBNDD1, BRIP1, PIK3R5, WBP11, SLC9B2, LRRFIP1, LRRC58, ARPC4, PTAFR, FGD4, MAPK8, SAV1, SLC18B1, ZDHHC12, MREG, NHSL1,
TRIM39, PRR14L, SNAPC1, AFAP1L1, F2RL2, PICK1, PTGFRN, LGSN, CTAGE4, SEC24A, ADAMTSL5, RNF166, NARF, PRRG4, RECQL, LMLN, TCAF2, EIF4EBP2, CTAGE6, CLMN, FGFRL1, ERO1A, ZNF710, NAPEPLD, EMP2,
SLC9A8, RNASE4, H1-3, CHMP2B, MST1R, ZFP36, TIPARP, ACLY, PIK3R2, WSB1, ANKRD6, COL1A1, PDE4B, ARHGAP5, GLOD4, SEPTIN3, PFKFB4, ELMO3, IVNS1ABP, B3GNT3, TRA2A, MBP, JCAD, LCOR, ANKRD33B,
DDHD1, SPTSSA, MALL, SLC46A3, PRICKLE2, ENTPD4, EID1, ANO7, HLF, MRGBP, DPY19L4, GNB1, UBA6, RALGDS, PHC2, PIP4K2B, ARMCX1, SREK1IP1, RNF125, SFXN1, GPI, ANKRD13C, ZKSCAN1, FGD1, MDFI,
UBE2N, FEM1C, ROR1, CD276, G0S2, SFXN3, DIRAS1, ABTB3, HACE1, ALDH9A1, ELOVL7, TMBIM1, ANKRD54, ZFYVE21, MLX, PLOD2, STAM2, GAREM1, ETV5, CD164L2, PKIA, GNB5, MYO1E, FBXO33, PPP4R3A,
EFCAB14, DTX3L, KIF13B, UBE2O, ANK1, RP2, DNAJA3, LPIN1, RAB8B, DLG3, SEPTIN10, HKDC1, PLAGL1, XYLT2, SERINC2, PRIMA1, BCAN, KDM4B, EPB41, LLPH, STRN, CSE1L, PHACTR2, DEGS1, CMAS,
RC3H2, ZNF516, USP25, TRMU, MIEF1, SPINT1, ERRFI1, SH3RF1, RAB11FIP4, EMB, ESRP1, MMP15, CAB39, ARCN1, PRSS16, RBSN, LPAR2, TNFRSF19, CD24, COCH, ANGPTL4, WNT2B, LSR, STOX2, BACH1,
CEBPD, RDX, SH3YL1, NUP107, NUFIP2, TBC1D24, MACF1, PLPP4, COMMD10, GXYLT1, LPCAT1, FSTL1, SFR1, SYNM, INTS2, TMCC3, NRBF2, SFXN4, CASP8AP2, SPART, THUMPD1, OSBPL9, BMPR1A, DPH3, USP10,
LY6G5B, SASH1, KLHL11, MPP7, VLDLR, HOXA6, FAM89A, BANK1, LOXL3, PFKFB3, DDIT4, TUBB4B, TUBB3, EXPH5, HUNK, NAA30, WASF3, ABHD13, PMPCB, RAB28, ST3GAL5, STON1-GTF2A1L, TTLL6, WASL, KLHL13,
SERTAD2, SERPIND1, USP53, CDK19, ALOXE3, BMAL2, CCDC88C, PATJ, HAUS6, ARID5A, MAP3K9, TMA16, TNS4, NEDD4, NAPG, CR2, EIF5A2, TIA1, FAM110C, NCOA5, SKP2, DOCK7, RIMS2, ECE1, ZDHHC6,
GNA13, FH, POFUT4, KCNK1, TTC27, NMRK1, DPCD, NHERF1, NCOA7, MOB3B, TDP2, ABHD12, ZBTB18, DENND6A, AQP3, HSH2D, SMPDL3B, DENND4A, AEN, LPIN3, FHDC1, BCR, SHTN1, YOD1, BCL3,
KIT, SYNJ2BP, UBLCP1, KCNK6, RNF24, SGMS2, MIX23, SAE1, RABGAP1L, TRIM2, ADAP1, TSC22D2, NKTR, BCAP29, CPNE4, REPS2, MIA2, GALNT3, LEPROTL1, CRABP2, MBOAT7, CYP2U1, SLCO4A1, CLIP4, ABHD17C,
FHL2, PRNP, ST3GAL1, PRICKLE3, HNRNPUL2, DNAAF3, HCCS, PPFIA4, TNFRSF11A, MBD1, SYPL1, ZIC1, CPM, EPCAM, PLEKHB1, NDUFA6, MOB1A, SYTL2, KLHL2, ZNF146, STAT6, LONP2, CDH1, UBE2W, EXTL3,
IPMK, ARHGEF7, TUBB4A, DDR1, TCF7, TNFRSF12A, ADAM12, WAC, SIAH2, SLC35D2, IER3, SDC1, LATS1, IPO11, TMEM68, MRPL19, OVOL2, DMXL2, STON1, ANXA7, SLC45A4, CDC23, SERPINB5, TMEM131, MARVELD3,
IGDCC4, CCT2, PDPK2P, DDAH1, RDH11, ANKRD12, AMPD3, PLEKHH1, TGFA, KPNA1, EXOC2, HERC3, CAPRIN1, MCAT, KDF1, ZCCHC2, PM20D2, SLC25A13, CNDP2, LRATD2, SLC25A27, MYO5B, STMN3, MAD2L1, TUBGCP5,
LIN7B, DENND1B, ZNF99, FA2H, CDC14B, SLC27A3, MAPK8IP1, SOD2, AIDA, GPR160, TRAF3, ZSWIM6, MATCAP1, EPS8L1, RAP1GDS1, LSM14A, TXNDC17, MYORG, SIRPB1, ANK3, VPS37B, MTMR4, TMEM97, CNIH4, NUP35,
PAK6, KIF18B, SCEL, RHPN2, CELSR2, P4HA1, GATC, MSMO1, MLLT3, HSD11B2, BNIP2, MYO18A, BCL9L, GYS1, UBE2E1, CDS1, NFYA, DTNA, KLHL7, SUV39H2, DDN, RRAGD, STC1, METAP2, SFRP1,
UBAC2, TMEM144, SMURF2, PLS1, UBE2E3, SEC63, LMBR1, RTCA, USP44, PRRC2C, MRS2, FBXO28, SRPRA, SLCO2A1, LARP4B, NOL3, CERK, RTN4R, MARVELD2, HNF1B, PRXL2B, RELL1, NPR3, PDIA5, PLEKHS1,
DNAJC16, PARD6B, HTRA1, MAP4K2, CBLC, WIPF2, HSP90AA4P, CTAGE1, SH3BP1, FAM3C, KDELR2, NPTN, P2RY2, DHRS3, ICE2, ZNF770, PTPN18, LGI3, CCDC186, LDHA, SHMT1, MIDEAS, IL10RA, PRKAB2, ATL3,
TFCP2L1, OTUB2, CHST5, DENND1C, PDCD6IP, EHD2, CDH3, MCFD2, MOCS2, PKP3, IQGAP2, CYTH3, DNTTIP1, YIPF1, DNAJC27, PPIL4, ARL6IP6, SYNJ2, KIAA0753, KLHL18, C1GALT1, MYH15, RAB40C, IL1RAP, TMTC3,
ABHD5, SNX29P2, GRHL1, HSP90AA1, SLTM, DDX3Y, PTK2B, RAB3IP, MOB3A, TPM3, WIPI2, NT5E, QKI, SPOPL, BCL2A1, PI4K2B, BRCC3, NKD1, ZNF319, DHCR24, PLEKHG2, CAV2, UPK1A, RCN3, UBASH3B,
KLF3, UFC1, UCHL5, RAP1BL, RAMP1, ACOX2, RASEF, GPX2, GPN1, NOTCH3, CPOX, RBPJ, LAMP3, DIPK2A, SRGAP2, NR1D1, PPP1R14B, DENND1A, STAT3, SLC39A14, F2RL1, RAG1, NALF2, SLC30A6, MLLT6,
RAD9A, ENO2, GRINA, PHTF2, POLD3, GSKIP, THSD4, NDRG1, LRP11, TMED7-TICAM2, PLEKHA1, LYN, ETV6, SLC41A1, P4HA2, KREMEN1, KDM1B, LSM12, PPIF, FAM162A, PROSER1, SMUG1, ANTXR2, CSNK2A2, P2RY6,
SENP1, SPPL2A, UQCC6, EFHD2, BIRC2, LAT2, PAG1, FAM135A, RAB22A, EGLN1, SHANK3, MEST, HMGA2, FRMPD1, NHEJ1, AKAP6, SPINT2, PTPRU, CLSTN3, CYBRD1, AIF1L, FASTKD2, ZSWIM5, GAB3, IKBIP,
YWHAH, ZDHHC9, FOXA1, ARHGEF16, RCN2, ITGB4, ETF1, TCOF1, RALGPS1, TOPORS, ZNF91, CYP51A1, LYPD3, CCDC149, NTSR1, LINGO1, CENATAC, SNTB2, EML4, PRXL2A, RCE1, ASPH, VEPH1, CDK14, LEMD3,
STIM2, TLK1, NCOA6, STMP1, ANKZF1, TSLIG3B, MGAT4A, FGF11, USP15, PPP3R1, MDM2, RAB1A, IQSEC1, LCLAT1, EIF2A, ERI2, RIPK4, NHSL3, HMGN1, RHOU, TMEM229B, MACC1, MASP2, HOXA5, ANXA5,
TMEM62, TBC1D12, EGFR, ZNF395, COL17A1, TMEM18, PCSK7, CSNK2A1, CYB5D1, SLC25A44, CSNK1D, FUT8, OAZ3, EXD2, CFL2, LUZP1, ABCA1, BTG3, ZNRF2, SHANK2, PCTP, VHL, CCSER2, SWAP70, ZNF729,
PAIP2B, VBP1, ENG, YWHAG, SLC44A3, ZNF367, MBTPS1, SEMA4D, WBP1L, HIVEP3, PACS2, NUDT19, TNFAIP8, SCYL3, NT5C2, B3GNT5, SPNS2, ISG20, PRRC2B, FNIP2, PITHD1, HADH, SNRPA1, SACK1A, SF3B4,
LAMB3, RNF19A, FNBP4, GLG1, ASH1L, KMT2C, BHLHE40, TMTC2, STAG2, ALKBH8, DUSP5, EXTL2, TNFSF13B, INSC, ARFGAP1, PPP1R3B, TBK1, ARRDC3, TRDMT1, CHST6, CRTC2, FAM107B, PGM2L1, CCL22, POU2F3,
RAP1B, AK3, SEC23B, STK40, RPS6KB1, LAD1, PCDHAC1, COBL, TPI1, APPL1, UGCG, KIAA1549, RRAGA, OAS3, KAT2B, WASHC4, GPR180, CEMIP2, MOB1B, DCBLD2, RNF182, SEMA4F, DNAJB1, SLC26A2, SNN,
RASA3, ABHD2, NFATC3, EGLN3, KLF9, CFAP410, CTAGE9, CPLANE1, MEIS2, CNTN1, CEP19, RAP1A, MAP7, SAMD4B, PRPS2, SKIDA1, PGS1, SLC18A2, CEP78, ZSWIM8, RASSF2, TRPM7, NID2, GOLT1A, FIGN,
ABRAXAS2, ALG2, KCNQ4, ZBTB4, PPAT, TXNIP, VDR, ZNF800, PIP4K2C, TMED7, TXLNG, BICDL1, SERPINB8, PRPF39, CHKA, SOWAHC, ACYP2, TPBG, FGF2, LOXL2, PTBP1, RGS2, DAW1, SH3PXD2B, MTMR12,
PBX1, RIMOC1, GPR37, DHX32, CLDN7, CAMK2B, TMEM41A, FAM111A, ICA1, MYL9, RRAGC, RRAS2, WFDC2, SPAG4, VARS2, CLDN1, RAVER1, CHURC1, RAP2A, HSD3B7, TBC1D13, RHBG, ERI1, CEP350, FAM219B,
ZNF467, ORC4, GPR63, PRR15, EFNB2, PDCD10, DUSP4, SGPP1, PDCD4, PIAS2, ZFHX3, ITGA6, PITPNC1, IRAK4, ABHD6, SF3B3, DFFB, PRKD3, AHNAK2, PLCH1, NUTF2, PDPK1, CTAGE15, FZD5, EPS8,
CNNM1, EPHA1, ETV4, HINT3, CCNC, CDC42SE2, PRDM2, RNF213, PLEKHG6, CHPF, PDK1, LMF1, NECTIN2, GPHN, SH3BGRL2, FZD1, GALNT2, IL22RA1, AP1S3, BARX2, GCNT2, HDAC1, DYRK2, C1QTNF6, ESYT1,
ANKS1A, SRR, ADGRL1, ERBB3, LRRN4, KIAA1191, PLAU, EMC10, CFAP68, ANKRD13A, HOOK1, GRK3, VWA1, DTX1, AP1AR, ARID3A, SLC16A13, ATP6V1A, SPRING1, CRB3, PPWD1, NACC2, ARL8B, GJB3, FAM124A,
CTNNB1, SACK1H, BUB1B-PAK6, SORD, EIF3J, GNB4, LONRF1, MORN4, SLCO1B7, CKAP2, CRACR2B, CDH24, ELL3, ZC3H13, FGFR3, ALDH1A3, ZBTB9, ITGA2, COL18A1, ENTPD2, LRRC1, DPYSL5, RSL24D1, CNOT11, HPCAL4,
MRO, B4GALT6, NAMPT, NAV1, SLC22A23, KSR2, CDC14C, TNRC6C, ACD, JUN, PTPN14, STC2, SSH1, STIL, BNIP3, TWF1, IFT80, PRELID2, B3GNT4, ROCK2, FECH, SENP2, ADAM19, NDUFV2, KCNQ3,
ABR, CXCL16, ARL4C, UHMK1, KRT19, PTAR1, MFAP3, ZC3H6, RAB3A, TMEM231, RNF111, TRIB2, CALCA, CITED2, NR4A2, CTAGE8, FAM222A, MAPK7, PDP1, CUL5, BTBD7, SGTB, SATB2, GPX3, MMP14,
ZC3H15, ITPKC, MUCL3, ZC3HAV1L, PMM2, TMEM181, DMXL1, MAPK1, CGAS, MAGI1, DUSP9, CRLS1, PRSS22, FOXL1, DCAF5, URI1, CCDC50, LGALS8, MSANTD3, PTCD3, TC2N, ELOVL4, SWI5, NACC1, THNSL1,
FYRD1, R3HDM1, GJB2, KRTCAP3, ICMT, XRCC4, KANSL2, TMEM248, KIAA0513, SNRNP25, MAPK9, NUCKS1, TP53I11, TMEM61, GLYR1, RORA, BRWD3, YKT6, ARPP19, CCNE2, PLPBP, R3HCC1L, RBM25, ZBTB7A, SEMA4B,
NCBP3, SLC7A7, PTBP3, RNF157, MYO1D, UMPS, RNF14, FHOD1, PJA1, PCDHAC2, MTMR11, IPPK, ERLIN2
